GO term: DNA catabolic process
Species: Dictyostelium discoideum
Database: Gene Ontology annotations
Description: The cellular DNA metabolic process resulting in the breakdown of DNA, deoxyribonucleic acid, one of the two main types of nucleic acid, consisting of a long unbranched macromolecule formed from one or two strands of linked deoxyribonucleotides, the 3'-phosphate group of each constituent deoxyribonucleotide being joined in 3',5'-phosphodiester linkage to the 5'-hydroxyl group of the deoxyribose moiety of the next one.
Identifier: GO:0006308
Synonyms: DNA breakdown; DNA catabolism; DNA degradation
Parent terms: is a DNA metabolic process; is a nucleic acid catabolic process
Child terms with annotated genes: apoptotic DNA fragmentation (11)
Aspect: biological process
Evidence codes: IBA biological aspect of ancestor; IDA direct assay; IEA electronic annotation; ISS sequence or structural similarity

Genes annotated directly (3):
- aif (apoptosis inducing factor): involved in, IDA PMID:11598188
- DDB_G0287551 (hypothetical protein): involved in, IBA
- dnase2 (deoxyribonuclease II): acts upstream of or within, ISS

Genes annotated directly: involved in, IEA (5):
mus81 DDB_G0284175 DDB_G0269988 DDB_G0284387 DDB_G0284227

Further genes annotated to more specific terms (10):
- DDB_G0270850 (hypothetical protein)
- DDB_G0270958 (hypothetical protein)
- DDB_G0289407 (deoxyribonuclease II family protein)
- DDB_G0291033 (hypothetical protein)
- DDB_G0267616 (hypothetical protein)
- DDB_G0270644 (hypothetical protein)
- DDB_G0289221 (deoxyribonuclease II family protein)
- DDB_G0270642 (hypothetical protein)
- DDB_G0290837 (hypothetical protein)
- DDB_G0295749 (deoxyribonuclease II family protein)
